Organism: Bos taurus
Source: Gene Ontology annotations
Aspect: biological process
Evidence codes: IBA biological aspect of ancestor; IEA electronic annotation

Genes annotated directly (2):
- FCSK (fucose kinase): involved in, IEA
- FPGT (fucose-1-phosphate guanylyltransferase): involved in, IBA; IEA

GO term: GDP-L-fucose salvage
The formation of GDP-L-fucose from L-fucose, without de novo synthesis. L-fucose is phosphorylated by fucokinase and then converted by fucose-1-phosphate guanylyltransferase (EC:2.7.7.30).
Identifier: GO:0042352
Synonyms: GDP-L-fucose biosynthesis, salvage pathway; GDP-L-fucose biosynthetic process, salvage pathway
Parent terms: is a GDP-L-fucose biosynthetic process; is a metabolic compound salvage
